Organism: Homo sapiens
Source: Gene Ontology annotations
Aspect: molecular function
Evidence codes: IBA biological aspect of ancestor; IC inferred by curator; IDA direct assay; IEA electronic annotation; IMP mutant phenotype; ISS sequence or structural similarity; NAS non-traceable author statement; TAS traceable author statement

Genes annotated directly (5):
- STT3A (STT3 oligosaccharyltransferase complex catalytic subunit A): enables, IMP PMID:19167329; IMP PMID:22467853; IDA (has input HSP90B1; part of obsolete co-translational protein modification) PMID:31296534; IDA (has input TLR4; part of obsolete co-translational protein modification; part of protein N-linked glycosylation; part of positive regulation of MyD88-dependent toll-like receptor signaling pathway) PMID:38670073; 5 more
- RPN1 (ribophorin I): contributes to, TAS PMID:15835887
- STT3B (STT3 oligosaccharyltransferase complex catalytic subunit B): enables, IMP PMID:19167329; IMP PMID:22467853; IMP PMID:22607976; IDA (has input HSP90B1; part of post-translational protein modification) PMID:31296534; 4 more
- OSTC (oligosaccharyltransferase complex non-catalytic subunit): contributes to, IC PMID:15835887
- RPN2 (ribophorin II): contributes to, NAS PMID:15835887

GO term: dolichyl-diphosphooligosaccharide-protein glycotransferase activity
Catalysis of the reaction: dolichyl diphosphooligosaccharide + protein L-asparagine = dolichyl diphosphate + a glycoprotein with the oligosaccharide chain attached by glycosylamine linkage to protein L-asparagine.
Identifier: GO:0004579
Synonyms: asparagine N-glycosyltransferase activity; dolichyl-diphosphooligosaccharide-protein glycosyltransferase activity; dolichyl-diphosphooligosaccharide:protein-L-asparagine oligopolysaccharidotransferase activity; dolichyldiphosphooligosaccharide-protein glycosyltransferase activity; dolichyldiphosphooligosaccharide-protein oligosaccharyltransferase activity; dolichyldiphosphoryloligosaccharide-protein oligosaccharyltransferase activity
Parent terms: is a oligosaccharyl transferase activity
